Organism: Homo sapiens
Source: Harmonizome dataset GO Cellular Component Annotations 2025
Set type: cellular component
Association: gene-cellular component associations from curated gene annotations
Measurement: association by literature curation

Genes (17):
- WDR12 (WD repeat domain 12)
- NIP7 (nucleolar pre-rRNA processing protein NIP7)
- BOP1 (BOP1 ribosomal biogenesis factor)
- MDN1 (midasin AAA ATPase 1)
- PPAN-P2RY11 (PPAN-P2RY11 readthrough)
- ZNF622 (zinc finger protein 622)
- NOC2L (NOC2 like nucleolar associated transcriptional repressor)
- MAK16 (MAK16 homolog)
- EBNA1BP2 (EBNA1 binding protein 2)
- RPF1 (ribosome production factor 1 homolog)
- RRP15 (ribosomal RNA processing 15 homolog)
- RRS1 (regulator of ribosome synthesis 1)
- NSA2 (NSA2 ribosome biogenesis factor)
- FTSJ3 (FtsJ RNA 2'-O-methyltransferase 3)
- WDR74 (WD repeat domain 74)
- PES1 (pescadillo ribosomal biogenesis factor 1)
- MRTO4 (MRT4 homolog, ribosome maturation factor)

Gene list: preribosome, large subunit precursor
A preribosomal complex consisting of 27SA, 27SB, and/or 7S pre-rRNA, 5S rRNA, ribosomal proteins including late-associating large subunit proteins, and associated proteins; a precursor of the eukaryotic cytoplasmic large ribosomal subunit. (Gene Ontology, GO_0030687)
Link: http://amigo.geneontology.org/amigo/term/GO:0030687
